GO term: fructose-2,6-bisphosphate 6-phosphatase activity
Species: Saccharomyces cerevisiae S288C
Database: Gene Ontology annotations
Description: Catalysis of the reaction: beta-D-fructose 2,6-bisphosphate + H2O = beta-D-fructofuranose 2-phosphate + phosphate.
Identifier: GO:0047386
Parent terms: is a sugar-phosphatase activity
Aspect: molecular function
Evidence codes: IDA direct assay; IEA electronic annotation

Genes annotated directly (1):
- PHO8 (alkaline phosphatase PHO8): enables, IDA PMID:1848184; IEA
